Gene set: ABC transporter disorders
Species: Homo sapiens
Database: Harmonizome dataset Reactome Pathways 2024
Link: https://reactome.org/PathwayBrowser/#/R-HSA-5619084
Set type: pathway
Association: protein-pathway associations from curated pathways
Measurement: association by literature curation

Genes (65):
- ABCA1 (ATP binding cassette subfamily A member 1)
- ABCA12 (ATP binding cassette subfamily A member 12)
- ABCA3 (ATP binding cassette subfamily A member 3)
- ABCB11 (ATP binding cassette subfamily B member 11)
- ABCB4 (ATP binding cassette subfamily B member 4)
- ABCB6 (ATP binding cassette subfamily B member 6 (LAN blood group))
- ABCC2 (ATP binding cassette subfamily C member 2)
- ABCC6 (ATP binding cassette subfamily C member 6)
- ABCC8 (ATP binding cassette subfamily C member 8)
- ABCC9 (ATP binding cassette subfamily C member 9)
- ABCD1 (ATP binding cassette subfamily D member 1)
- ABCD4 (ATP binding cassette subfamily D member 4)
- ABCG5 (ATP binding cassette subfamily G member 5)
- ABCG8 (ATP binding cassette subfamily G member 8)
- ADRM1 (ADRM1 26S proteasome ubiquitin receptor)
- APOA1 (apolipoprotein A1)
- CFTR (CF transmembrane conductance regulator)
- DERL1 (derlin 1)
- DERL2 (derlin 2)
- DERL3 (derlin 3)
- ERLEC1 (endoplasmic reticulum lectin 1)
- ERLIN1 (ER lipid raft associated 1)
- ERLIN2 (ER lipid raft associated 2)
- KCNJ11 (potassium inwardly rectifying channel subfamily J member 11)
- LMBRD1 (LMBR1 domain containing 1)
- OS9 (OS9 endoplasmic reticulum lectin)
- PSMA1 (proteasome 20S subunit alpha 1)
- PSMA2 (proteasome 20S subunit alpha 2)
- PSMA3 (proteasome 20S subunit alpha 3)
- PSMA4 (proteasome 20S subunit alpha 4)
- PSMA5 (proteasome 20S subunit alpha 5)
- PSMA6 (proteasome 20S subunit alpha 6)
- PSMA7 (proteasome 20S subunit alpha 7)
- PSMB1 (proteasome 20S subunit beta 1)
- PSMB2 (proteasome 20S subunit beta 2)
- PSMB3 (proteasome 20S subunit beta 3)
- PSMB4 (proteasome 20S subunit beta 4)
- PSMB5 (proteasome 20S subunit beta 5)
- PSMB6 (proteasome 20S subunit beta 6)
- PSMB7 (proteasome 20S subunit beta 7)
- PSMC1 (proteasome 26S subunit, ATPase 1)
- PSMC2 (proteasome 26S subunit, ATPase 2)
- PSMC3 (proteasome 26S subunit, ATPase 3)
- PSMC4 (proteasome 26S subunit, ATPase 4)
- PSMC5 (proteasome 26S subunit, ATPase 5)
- PSMC6 (proteasome 26S subunit, ATPase 6)
- PSMD1 (proteasome 26S subunit, non-ATPase 1)
- PSMD11 (proteasome 26S subunit, non-ATPase 11)
- PSMD12 (proteasome 26S subunit, non-ATPase 12)
- PSMD13 (proteasome 26S subunit, non-ATPase 13)
- PSMD14 (proteasome 26S subunit, non-ATPase 14)
- PSMD2 (proteasome 26S subunit ubiquitin receptor, non-ATPase 2)
- PSMD3 (proteasome 26S subunit, non-ATPase 3)
- PSMD6 (proteasome 26S subunit, non-ATPase 6)
- PSMD7 (proteasome 26S subunit, non-ATPase 7)
- PSMD8 (proteasome 26S subunit, non-ATPase 8)
- RNF185 (ring finger protein 185)
- RNF5 (ring finger protein 5)
- RPS27A (ribosomal protein S27a)
- SEL1L (SEL1L adaptor subunit of SYVN1 ubiquitin ligase)
- SEM1 (SEM1 26S proteasome subunit)
- UBA52 (ubiquitin A-52 residue ribosomal protein fusion product 1)
- UBB (ubiquitin B)
- UBC (ubiquitin C)
- VCP (valosin containing protein)
